Disease: autosomal recessive nonsyndromic deafness 98
Species: Rattus norvegicus
Database: Alliance of Genome Resources disease annotations
Description: An autosomal recessive nonsyndromic deafness that has material basis in mutation in the TSPEAR gene on chromosome 21q22.
Identifier: DOID:0110540
Synonyms: autosomal recessive deafness 98; autosomal recessive nonsyndromic hearing loss 98; DFNB98
Parent terms: is a autosomal recessive nonsyndromic deafness
Evidence codes: IEA electronic annotation

Associated genes (1):
- Tspear (thrombospondin-type laminin G domain and EAR repeats): implicated via orthology, IEA based on TSPEAR (Hsa)
